Gene list: lateral hypothalamic area, mammillary region, left
Species: Homo sapiens
Database: Harmonizome dataset Allen Brain Atlas Adult Human Brain Tissue Gene Expression Profiles
Set type: tissue
Association: gene-tissue associations by differential expression of gene across tissues
Measurement: gene expression by microarray

High expression (576):
CASP14, ALDH18A1, CRHBP, HCRT, FRMPD1, PMCH, ASF1B, OR2T1, ZNF470, RSU1, HDC, IGFBP3, POLE2, NEB, SCG2, CD5, FGL1, SALL4, SYT6, ANKRD20A7P, QRFPR, QPCT, FMO3, TSBP1, FAIM,
MCTP2, CTAGE11P, MIA2, DOLPP1, LOC79160, APCDD1, CTAGE6, CEP70, CTAGE9, ACOT12, LAPTM4A, SARDH, MTMR11, DCAF4, RAP1B, LYZL6, OTX1, CALB2, RCN2, SSBP1, MAGEC1, KRT13, ISM1, EID1, SMAD5-AS1,
CPA4, PITX2, SLC25A21-AS1, PODXL2, WNT7B, NTS, GLG1, MAOB, C12orf60, SIGMAR1, STK32B, OR13C5, ROPN1, LPA, FBXO43, DGKK, AMACR, DTD1, DNAJB7, TGIF2LY, DCAF12, FOXD1, ACOT9, SLC22A11, KCNJ5,
C2orf66, FOXD2, IMPACT, LINC02880, FLJ38576, UMAD1, MYDGF, KCNIP1, MYBPC2, GPR45, ENHO, SPINT2, GPC3, GNRHR, JCHAIN, ASB15, ATXN3, CALCR, PRKACG, PPP1R1C, ZFP90, TAC1, TMEM182, SGSH, GSPT2,
SLC18A2, DUT, LMNB2, IFT56, BUB3, ALK, G3BP2, GAL, LOH12CR2, SMG8, TAGAP, LOC100288798, TRMT112, SEMA6D, MUC3B, STRN3, FNDC9, PCYOX1, TMEM252, POGLUT1, KRTAP3-1, TSGA10IP, PCDH18, DIRAS3, POTED,
CARTPT, KLHL1, LOC728392, SPIN4, GHSR, ATP6V1D, SEMA5A, ATP10D, OR5M9, NUDT21, SNX7, DKK1, RADX, SRP72, APTX, P4HA2, PABIR3, DLK1, SLC50A1, TM2D3, SCN7A, IL13RA2, IGSF1, KRTAP20-3, RPN1,
SLC17A8, OSTM1, CTHRC1, LOC341378, ERAS, BICC1, AEN, SLC17A3, LMAN1, PLOD2, GPR83, TENT5A, TPST1, GNG8, SRP54, CCR7, CHRNA7, XIRP2, GABRG1, VAT1, FICD, PTGDR, NUB1, OR10P1, FHAD1,
LYPD6, GEN1, CTAGE4, RAB18, UQCC6, WDR36, LYPD1, GPX3, FNDC3A, DHRS2, KRTAP26-1, RBAKDN, FAM169A, NAP1L3, SCOC, TSPAN12, TERF2IP, SLC7A4, OXT, CDC25A, EIF2AK2, SCUBE1, PFDN4, TMEM106B, ASPG,
BEX4, GET1, PSMD10, ITGB3, ZCCHC12, CFAP68, CASS4, PARN, RAD17, FGF2, SNX4, TMEM126B, LOXL1, SIM1, ARL6IP1, TXNDC5, PDE6H, PLD6, SERPINE1, MMP7, H1-6, NPR3, SLC26A11, RNF185, BET1,
EBF3, SMIM10L2A, TAF1A, CHODL, OR5AP2, LINC00574, APLP2, WDR35, GUCY2GP, A2ML1, LOC729839, PABPC1L2A, LINC02076, ACCSL, DCHS1, NPB, C16orf82, PIWIL2, DDA1, BMPR2, MBNL3, CENPE, SCN9A, RFX4, DLX2,
FADS2, SGCZ, KCNH6, HRH3, COX6B2, MAGED4B, IDH1, MORC1, TRHR, GPC4, TEX26, CMAS, TSN, PEG10, GNG4, PHF11, FAM133A, MCFD2, SSTR1, SENP6, SRP19, SSR1, TMEM35A, LRCH2, PTP4A1,
OR6X1, AK9, TMPRSS11E, MAOA, ZFHX4-AS1, NBDY, PCSK1, UGGT1, CXXC4, URB1-DT, MTHFD2L, GAD1, AKIRIN1, PAM, OR1D2, EAF1, HSDL1, FZD5, PDYN, HMGCLL1, SPRR2G, FAM91A1, HSPA13, CIMIP2C, LOC100132240,
ADH5, PNPLA4, PCDHA13, PANX3, THSD7B, PIK3R6, UFD1, NOX5, OR5T3, PSME2, HAND1, C17orf107, GBA3, SWT1, ZNF593, MYH7, MESD, APOC1, DPYSL3, LPIN1, ABCD1, CALY, PSG11, MAFF, CR1,
SCN3A, PHF6, KCTD10, SMCO4, ZNF676, ADRB3, IGFN1, ZC4H2, ISL1, NAGS, GTF2E1, C22orf42, PGAP1, MAEA, GSTP1, ALG11, AGRP, SDF2L1, PPP2R3B, SV2C, CASK, FAM181A, PDE5A, FARSB, NRAS,
ARF4, IFNA1, TMX4, GLOD4, GABRP, PUM1, PNPO, CLDN1, RNF114, SRBD1, NUTM2F, NOS1, DDAH2, AQP10, ZCCHC18, CD200, GHRH, HEYL, CFC1, ZNF229, CDKL4, RCCD1, PDCD5, OR10G8, ZNF529,
SHISAL2A, MINAR2, NMB, FUBP1, TBX3, SARAF, CETN3, HOXC5, CFAP119, CD27, LAMA1, PTGES, ABCB6, RPE65, CXCR5, IQCH, C17orf67, PTS, RASL12, OR51S1, S100A5, OTP, ARFIP1, TMEM181, RAPSN,
CHRDL2, GABRQ, TSPYL4, GOLT1B, PCDH17, LY6K, LMX1B, CT55, TLE6, MSRB2, CPAMD8, UBR1, AVPR1A, ACSL4, ARHGAP36, MAN1B1-DT, C5orf22, SPAM1, TXNRD3, SPICE1, LOC100130256, GZMB, CCT5, CLPTM1L, CNTNAP3P2,
CFAP144P1, TUBB, UTS2, LINC00479, ADPGK, DNAJB9, ASS1, GABRG3, WDR48, TP53BP1, HSP90B1, LOC150519, SUN3, CST2, CAAP1, LPO, GOLPH3L, LBH, ZFHX4, DNAAF4, CATSPERE, CACNA2D1, SLC22A17, OR2M2, MEAF6,
PTDSS1, ADGRF1, THNSL2, KPRP, GRAMD1C, FLJ21408, SIGIRR, MBOAT7, MAGEB1, CCDC196, SLC5A12, PLCE1, NAP1L5, VWC2L, CLTRN, IFT74, WBP4, LPCAT1, NANOS1, CTXN2, TMED8, GNG2, CEP83-DT, DPY30, GNG12,
LIX1, DRG2, SUSD1, PCGF5, AK8, EGFL6, WDR75, TMTC3, SULF1, ZNF280A, SMIM14, ADAM21, NDUFAF2, TBCA, OR2T34, OCRL, CDS2, CRYGA, UBAP1L, SYTL4, SP5, G3BP1, NUDT10, TIGD7, KRABD5,
COPB2, RBM22, INTS2, VWA5A, HCN3, FOXB1, PLK3, PANX1, BCKDHB, ATP6V0E2-AS1, NGB, TTPAL, UNC119B, SHISA3, CSHL1, CELF6, SLC25A1, MYO3A, RHBDD2, LOC728470, RNF25, SYNRG, LOC728673, COL9A1, DEUP1,
NEXMIF, NKAIN4, TOX2, CISD1, ARID4A, RESP18, OR13C4, CDC45, GFPT1, KLK4, TBC1D13, ATP1B4, SLC39A9, BRINP3, ID4, LOC729088, ZBED10P, NLN, TUBB2B, EIF3J, CETN2, TEK, MORF4L2, PPM1K, SAMD3,
STRAP, CATSPER3, RALYL, LOC642852, STAT5A, CYP4Z1, ADGRD1, KCTD21, LOC400750, SLC14A2, AASDHPPT, RRAGB, ZNF735, CRLF3, CFAP90, ME2, FNDC3B, RAB9B, NIPSNAP2, CD274, PROC, NXF5, MPHOSPH6, LLPH, SYTL5,
FMO2

Low expression (681):
ZNF302, AGFG1, SF3A3, RPE, H2AC25, TDP2, CNOT3, POTEM, AFG1L, PTPN4, AMZ2, ACBD6, SPDYE1, LEFTY2, ENO3, STAG3, EPG5, TIMCCP1, NCR3, ZNF691, EMC8, MDH2, IGLL1, DHX8, RIPOR1,
CCL4, RNPEP, ABCB9, TAPBP, DDI2, H2BC18, HNRNPA2B1, GOLGA2P7, CHMP6, APH1A, NFYC, TARBP2, ZNF768, TUBGCP2, IKBKB, CALML6, MRPL45, SELENOO, FHL3, TNFRSF4, TG, CBY1, ARHGAP30, MBTPS2, CLK2P1,
PMM2, MRPS34, PRADC1, NKIRAS2, H4C12, THAP7, SRGAP2C, LOC100129831, PLEC, LOC401010, PLEKHG6, ATP5MJ, PSMF1, ZKSCAN5, GNL1, PUF60, TPM1, GSDMD, SH3BP5L, DNAJA3, MRPL54, ALKBH4, EOLA1, ZNF835, PLEKHG2,
AKAP17A, KRABD3, UBTD1, BBOF1, DNLZ, PANX2, R3HCC1, GRAMD1A, RNF123, TRAPPC9, EIF3D, TNFSF9, TM4SF1, MRPL24, CARD9, EPOR, SFXN3, MAP3K14, RPS6KB2, PAK4, UGP2, NDUFB10, ADAT1, KRT7, SPDYE2B,
CEP131, R3HDM2, FBXL6, CHCHD7, SULT1A4, C11orf68, RNF167, DUSP23, KCNN2, LENG1, PLAG1, SPTAN1, ADGRA2, TTLL5, CPLX1, AKT2, PAQR3, SLC25A19, CCSAP, NDUFS6, TXNRD2, NSUN5P2, RBSN, DVL3, TSPAN17,
GOLGA2P10, METTL13, BRD9, NPAS2, VPS37B, HINFP, GGT7, ANXA11, SNAP47, LOC346329, KCNJ9, NFKBIL1, PRR7, ING4, CYP24A1, CCDC106, TRIM28, MED13L, RPP30, TEPSIN, EPHB3, CIZ1, LRRC23, REL, HNRNPUL1,
CRSP8P, RIC1, EMILIN3, D2HGDH, ZNF271P, ZNF48, KLHL18, PIP5K1C, ZNF574, KLHL36, LYN, SETD1A, SRGAP2, EEF2, SLC25A6, ZNF57, UROD, IQCB1, ABHD17AP4, BANP, TNFAIP1, LOC442572, SMG7, RPS7, ENSA,
CLOCK, ANKHD1, ASCC2, MRPL14, CHST10, ALKBH3, ZFYVE27, PTDSS2, FASTKD2, ABHD17AP3, DUSP8P1, IL17RA, ACSF3, HAX1, SRPK1, SNED1, CCDC47, CLEC16A, CCL27, MED25, FH, ZNF559, TFRC, SCRT1, LIN9,
EDC3, SCX, DPP9, PROCR, POLDIP2, PCDHB9, ARHGEF2, SLC25A5P1, PPP1R9B, PCDHB2, NR1D2, ZNF232, FXYD3, PWP2, DEGS2, HSFX1, QRICH2, ASPHD1, CALCOCO1, NDUFA10, BHLHA15, ST3GAL4, AMBRA1, ABHD17A, FNDC4,
DNAJC4, TNFSF13B, TMEM178A, GEMIN2, RASSF3, PANK2, LGALS9C, PRELP, KRT17, FAM168A, CDK10, CTDSP2, COPS7B, SMG1P1, LINC00619, QTRT1, GRAMD1B, POLD2, AKAP8, CCL3, NR2C1, GANAB, HES6, LOC145783, STK16,
MMP23A, PIAS4, ZNF740, SNHG29, GTPBP6, MFF, ATP2B2, TMEM115, SIRAL1, LOC285074, RNF43, SPAG7, COMMD2, RPL22, ST8SIA5, SCAMP5, MVB12A, CDADC1, SEC14L1, SPDEF, KLC4, EIF3F, MRM1, TRIR, DBNL,
EEF1A2, GTF2E2, PHF23, KCNK12, GTF3A, SPATA2, ADAM9, XPA, EPN1, GPR158, FCHO2, TMEM74, RNF40, SLC37A2, SARS2, NDP, AKAP10, RRS1, PHAX, DENND4A, SLC25A5, CCDC22, PSMC1P9, ASPSCR1, GLE1,
MRPL37, DPP8, ZIC5, TBCD, MYO18A, ZNF689, KCNA1, COL4A2, B4GALNT3, SEMA7A, FUZ, LOC653602, JDP2, RPAP1, MARCO, ATP1A1, USF2, EHD3, PGM2, SLC35F6, COL5A3, KLF9, CCNB1IP1, PRPF3, ADO,
BAX, ARFIP2, KPNA5, ZNF76, SIRT5, SNN, BAP1, ADAMTSL2, SERTAD1, IDI2, BCL7A, H2BC12, ATP5F1D, RBM17, RPUSD2, LETMD1, DHX32, COA1, RPL4, YRDC, MPV17, ABHD14B, SPIB, CCND2, NFIC,
AP5B1, DDX19B, IP6K1, LINC01521, KIF3B, EIF2B1, GPCPD1, AIMP2, RUNX1-IT1, PPARGC1B, MRPL12, MCOLN1, YTHDC2, NYAP2, TYW5, VIT, UBAC1, NR3C2, LONP1, BCAR1, ZNF511, RC3H2, OSBPL7, TSSC4, RECK,
ANP32AP1, ARHGEF25, TRIM25, ASXL2, OSBP2, TMEM80, RBPMS2, SCN8A, AKT1, PDHX, DMPK, NUDT1, MYPOP, KCNA2, ARHGAP17, PSG3, ADCY9, SERTAD2, DKFZP586I1420, PPP1CA, CDK16, SRFBP1, FGF5, MEX3C, PSAP,
LOC649305, H2BC8, SLC41A1, TBC1D31, DDB2, ETAA1, TINF2, ARHGAP44, GGCX, SAC3D1, CACNG7, MKNK2, H2BC14, SPNS1, ZNF256, ITIH4, SNW1, PEX5, ZNF394, NDRG3, PLCXD1, PRRC2A, FCHO1, ZSCAN29, C1orf162,
BBS10, AMIGO1, MED1, METTL21A, ABCB8, TAFAZZIN, MARK3, SBF1, PRMT8, LMO2, SLC26A1, SDHB, UBE2D4, MYH9, USF1, ZNF500, PRR14L, ALAS1, ST6GALNAC4, PMS2P9, SMURF2, PRKAG1, COMMD5, GMPS, ZNF706,
TCOF1, VPS25, MYO5C, NFS1, TNPO2, MSRA, MBLAC1, ADORA1, FAM32A, QRSL1, ACVR1B, DCP1A, OR4P4, SH3GL1, ATG4D, GALNT2, PABPN1, PKD1, ZDHHC3, ATP5PO, HNF4A, LOC100287015, TMLHE, PLEKHJ1, IMPDH1,
ATP13A3, VWA2, SDHA, PRR14, COX8A, PABPC4, CDK11B, UCK1, COQ5, MTMR14, SCN1B, THPO, COX7C, CNOT9, ATP2B3, AOPEP, SP9, ST3GAL2, MAB21L4, UBAP2, UQCRC1, FBXO46, ZNF692, COASY, JOSD1,
QARS, COL6A2, SIRPB1, PRG3, SMARCE1, GBGT1, SECISBP2, ZNF513, BLOC1S3, KCTD6, SCN4B, MED21, UIMC1, ATP5PF, TMEM127, SLC47A1, ANO8, CARD16, SRF, WIZ, LRWD1, MAN1C1, AFAP1L1, TMSB4XP8, ZNF266,
NRIP1, SF3B1, DUSP5P1, MARCHF9, RPUSD1, HOXC12, ANP32A, NEURL2, RBM7, MRS2, TMEM240, MGRN1, WHR1, AFG3L1P, ACTN4, CA5BP1, MGC72080, SAT2, SF3A1, KCTD9, CCDC71, H4C6, CAMKK2, SPIRE1, DTX2P1-UPK3BP1-PMS2P11,
PRKCD, TYRO3, MFHAS1, AFTPH, ALDH16A1, PSMB7, ZNF143, BIN3, TSC22D3, ZNF830, LOC440792, CUL1, WNK4, SIRT7, KLF13, GDPGP1, SNX33, MGAT4B, ANKS1A, AREL1, SSH2, KANSL1, IDH3G, MRPL16, CYTH2,
EZH2, BCL2L2, SLC7A5P2, SMG1P7, LOC730153, TRIM46, SMAD4, NDUFB3, LOC642661, DSP, ERICH4, BDH1, TRIM37, SETX, DDX41, COMMD7, KREMEN1, CIDEC, KYAT1, SV2B, JMJD6, PRH2, TLCD2, EIF4E2, SOCS2,
MAPK7, TMEM81, ZBTB7A, LRRC37BP1, BRSK1, PDIA6, MCRS1, BNIP3L, UBE2D1, MEN1, OIP5-AS1, C1QTNF4, LOC81691, CCNL2, SULT1A2, HAGHL, TMEM198, FLCN, CBX6, UBAC2, SH3TC1, CDS1, DALRD3, ABHD6, SMUG1,
MAZ, SLA, TNFRSF11A, LOC284441, SAP30L, SPTSSB, P2RY8, UBA1, USP46-DT, IFT43, RPUSD3, INPP5B, CBLL1, RAB38, HCCS, PIGL, EWSR1, BBS2, PHYKPL, ATP1A4, MEIS2, AFAP1-AS1, FOXRED1, KARS1, ARL3,
SKI, FAM76B, MPP1, IL17RC, FMNL1, DGCR8, LAMA2, TPM2, SLC6A8, FOSL1, SMARCD1, STX10, MSX2P1, TRIP4, VWA5B2, DECR2, TRMT1, ATP9B, TRAPPC8, UCK2, JTB, UBTF, SUN1, ANKFY1, NR1H2,
CALM1, SLC45A1, TOP3B, MED15, JRK, TOMM40L
